Organism: Mus musculus
Source: miEAA, NPInter mature

microRNAs (8):
mmu-miR-542-3p, mmu-miR-1961, mmu-miR-382-5p, mmu-miR-18a-3p, mmu-miR-98-5p, mmu-miR-18b-5p, mmu-miR-758-3p, mmu-miR-153-3p

microRNA set: Bbx
